Organism: Homo sapiens
Source: Enrichr library DisGeNET
Set type: genes associated with a disease
Resource: https://www.disgenet.org

Genes (18):
- ABCD1 (ATP binding cassette subfamily D member 1)
- ACOX2 (acyl-CoA oxidase 2)
- ANO10 (anoctamin 10)
- ATP6V0A2 (ATPase H+ transporting V0 subunit a2)
- CA8 (carbonic anhydrase 8 (inactive))
- COQ8A (coenzyme Q8A)
- EZH2 (enhancer of zeste 2 polycomb repressive complex 2 subunit)
- GLB1 (galactosidase beta 1)
- ITPR1 (inositol 1,4,5-trisphosphate receptor type 1)
- KCNA1 (potassium voltage-gated channel subfamily A member 1)
- MT-TK (mitochondrially encoded tRNA lysine)
- NEU1 (neuraminidase 1)
- PAX6 (paired box 6)
- PRNP (prion protein (Kanno blood group))
- SETD2 (SET domain containing 2, histone lysine methyltransferase)
- SETX (senataxin)
- SLC1A3 (solute carrier family 1 member 3)
- SPTBN2 (spectrin beta, non-erythrocytic 2)

Gene set: Slurred speech
